Disease: colorectal adenocarcinoma
Species: Mus musculus
Database: Alliance of Genome Resources disease annotations
Description: A colorectal carcinoma that derives from epithelial cells of glandular origin.
Identifier: DOID:0050861
Synonyms: ADENOCARCINOMA OF THE LARGE INTESTINE
Parent terms: is a colorectal carcinoma; is a adenocarcinoma
Child terms with annotated genes: rectum adenocarcinoma (6); colon adenocarcinoma (59)
Evidence codes: IEA electronic annotation

Associated genes (71):
- Runx1 (runt related transcription factor 1): marker via orthology, IEA based on RUNX1 (Hsa)
- Mir31 (microRNA 31): marker via orthology, IEA based on MIR31 (Hsa)
- Socs1 (suppressor of cytokine signaling 1): marker via orthology, IEA based on SOCS1 (Hsa)
- Xrcc1 (X-ray repair complementing 1): implicated via orthology, IEA based on XRCC1 (Hsa)
- Gstm2 (glutathione S-transferase, mu 2): implicated via orthology, IEA based on GSTM1 (Hsa)
- Fgfr2 (fibroblast growth factor receptor 2): implicated via orthology, IEA based on FGFR2 (Hsa)
- Gstt1 (glutathione S-transferase, theta 1): implicated via orthology, IEA based on GSTT1 (Hsa)
- Rsph1 (radial spoke head 1 homolog (Chlamydomonas)): implicated via orthology, IEA based on RSPH1 (Hsa)
- Tpst1 (protein-tyrosine sulfotransferase 1): implicated via orthology, IEA based on TPST1 (Hsa)
- Utp23 (UTP23 small subunit processome component): implicated via orthology, IEA based on UTP23 (Hsa)
- Stat5b (signal transducer and activator of transcription 5B): marker via orthology, IEA based on STAT5B (Hsa) | implicated via orthology, IEA based on STAT5B (Hsa)
- Mapk1 (mitogen-activated protein kinase 1): implicated via orthology, IEA based on MAPK1 (Hsa)
- Emx2 (empty spiracles homeobox 2): marker via orthology, IEA based on EMX2 (Hsa)
- Abcb1b (ATP-binding cassette, sub-family B member 1B): implicated via orthology, IEA based on ABCB1 (Hsa); IEA based on Abcb1b (Rno)
- Nod2 (nucleotide-binding oligomerization domain containing 2): implicated via orthology, IEA based on NOD2 (Hsa)
- Gstm6 (glutathione S-transferase, mu 6): implicated via orthology, IEA based on GSTM1 (Hsa)
- Bcl2l2 (BCL2-like 2): marker via orthology, IEA based on BCL2L2 (Hsa)
- Birc7 (baculoviral IAP repeat-containing 7): marker via orthology, IEA based on BIRC7 (Hsa)
- Gsk3b (glycogen synthase kinase 3 beta): marker via orthology, IEA based on GSK3B (Hsa)
- Gpx4 (glutathione peroxidase 4): implicated via orthology, IEA based on GPX4 (Hsa)
- Kdr (kinase insert domain protein receptor): implicated via orthology, IEA based on KDR (Hsa)
- Mapk8 (mitogen-activated protein kinase 8): marker via orthology, IEA based on MAPK8 (Hsa)
- Rgs5 (regulator of G-protein signaling 5): implicated via orthology, IEA based on RGS5 (Hsa)
- Rnaset2a (ribonuclease T2A): implicated via orthology, IEA based on RNASET2 (Hsa)
- Abcb1a (ATP-binding cassette, sub-family B member 1A): implicated via orthology, IEA based on ABCB1 (Hsa)
- Myd88 (myeloid differentiation primary response gene 88): marker via orthology, IEA based on MYD88 (Hsa)
- Ca12 (carbonic anhydrase 12): marker via orthology, IEA based on CA12 (Hsa)
- Mapk3 (mitogen-activated protein kinase 3): implicated via orthology, IEA based on MAPK3 (Hsa)
- Flt3 (FMS-like tyrosine kinase 3): implicated via orthology, IEA based on FLT3 (Hsa)
- Kcnh1 (potassium voltage-gated channel, subfamily H (eag-related), member 1): implicated via orthology, IEA based on KCNH1 (Hsa)
- Cyp4f14 (cytochrome P450, family 4, subfamily f, polypeptide 14): implicated via orthology, IEA based on CYP4F8 (Hsa)
- Slc7a5 (solute carrier family 7 (cationic amino acid transporter, y+ system), member 5): marker via orthology, IEA based on SLC7A5 (Hsa)
- Kmt2b (lysine (K)-specific methyltransferase 2B): implicated via orthology, IEA based on KMT2B (Hsa)
- Rictor (RPTOR independent companion of MTOR, complex 2): marker via orthology, IEA based on RICTOR (Hsa)
- Trp73 (transformation related protein 73): marker via orthology, IEA based on TP73 (Hsa)
- Stra6 (stimulated by retinoic acid gene 6): marker via orthology, IEA based on STRA6 (Hsa)
- Hpca (hippocalcin): marker via orthology, IEA based on HPCA (Hsa)
- Raf1 (Raf1 proto-oncogene, serine/threonine kinase): marker via orthology, IEA based on RAF1 (Hsa)
- Gstm3 (glutathione S-transferase, mu 3): implicated via orthology, IEA based on GSTM1 (Hsa)
- Ccdc17 (coiled-coil domain containing 17): implicated via orthology, IEA based on CCDC17 (Hsa)
- Cd44 (CD44 antigen): implicated via orthology, IEA based on CD44 (Hsa)
- Brd8 (bromodomain containing 8): marker via orthology, IEA based on Brd8 (Rno)
- Ier2 (immediate early response 2): marker via orthology, IEA based on IER2 (Hsa)
- Trp53 (transformation related protein 53): marker via orthology, IEA based on TP53 (Hsa)
- Braf (B-Raf proto-oncogene, serine/threonine kinase): implicated via orthology, IEA based on BRAF (Hsa)
- Pcsk4 (proprotein convertase subtilisin/kexin type 4): implicated via orthology, IEA based on PCSK4 (Hsa)
- Gstm1 (glutathione S-transferase, mu 1): implicated via orthology, IEA based on GSTM1 (Hsa)
- Cyp4f16 (cytochrome P450, family 4, subfamily f, polypeptide 16): implicated via orthology, IEA based on CYP4F8 (Hsa)
- Dnmt3b (DNA methyltransferase 3B): implicated via orthology, IEA based on DNMT3B (Hsa)
- Cyp24a1 (cytochrome P450, family 24, subfamily a, polypeptide 1): implicated via orthology, IEA based on CYP24A1 (Hsa)
- Fos (Fos proto-oncogene, AP-1 transcription factor subunit): marker via orthology, IEA based on FOS (Hsa)
- Ezh2 (enhancer of zeste 2 polycomb repressive complex 2 subunit): implicated via orthology, IEA based on EZH2 (Hsa)
- Cyp4f13 (cytochrome P450, family 4, subfamily f, polypeptide 13): implicated via orthology, IEA based on CYP4F8 (Hsa)
- Bcl2l1 (BCL2-like 1): marker via orthology, IEA based on BCL2L1 (Hsa)
- Jun (Jun proto-oncogene, AP-1 transcription factor subunit): marker via orthology, IEA based on JUN (Hsa)
- Ncoa2 (nuclear receptor coactivator 2): marker via orthology, IEA based on NCOA2 (Hsa)
- Junb (jun B proto-oncogene, AP-1 transcription factor subunit): marker via orthology, IEA based on JUNB (Hsa)
- Borcs5 (BLOC-1 related complex subunit 5): implicated via orthology, IEA based on BORCS5 (Hsa)
- Gata6 (GATA binding protein 6): implicated via orthology, IEA based on GATA6 (Hsa)
- Smarcb1 (SWI/SNF related BAF chromatin remodeling complex subunit B1): marker via orthology, IEA based on SMARCB1 (Hsa)
- Dok3 (docking protein 3): implicated via orthology, IEA based on DOK3 (Hsa)
- Rnaset2b (ribonuclease T2B): implicated via orthology, IEA based on RNASET2 (Hsa)
- Il16 (interleukin 16): implicated via orthology, IEA based on IL16 (Hsa)
- Arpc2 (actin related protein 2/3 complex, subunit 2): marker via orthology, IEA based on ARPC2 (Hsa)
- Fam151a (family with sequence simliarity 151, member A): implicated via orthology, IEA based on FAM151A (Hsa)
- Yme1l1 (YME1-like 1 (S. cerevisiae)): implicated via orthology, IEA based on YME1 (Sce)
- Gjb3 (gap junction protein, beta 3): implicated via orthology, IEA based on GJB3 (Hsa)
- Rab24 (RAB24, member RAS oncogene family): implicated via orthology, IEA based on RAB24 (Hsa)
- Erbb3 (erb-b2 receptor tyrosine kinase 3): marker via orthology, IEA based on ERBB3 (Hsa)
- Tyms (thymidylate synthase): marker via orthology, IEA based on Tyms (Rno)
- Ercc6 (excision repair cross-complementing rodent repair deficiency, complementation group 6): marker via orthology, IEA based on ERCC6 (Hsa)

Further genes annotated to more specific terms (50):
- Pcsk5 (proprotein convertase subtilisin/kexin type 5)
- Stat6 (signal transducer and activator of transcription 6)
- Src (src proto-oncogene, non-receptor tyrosine kinase)
- Gstp1 (glutathione S-transferase, pi 1)
- Mmp9 (matrix metallopeptidase 9)
- Gstp3 (glutathione S-transferase pi 3)
- Map2k7 (mitogen-activated protein kinase kinase 7)
- Foxa1 (forkhead box A1)
- Mmp2 (matrix metallopeptidase 2)
- Gstp2 (glutathione S-transferase, pi 2)
- Ubr5 (ubiquitin protein ligase E3 component n-recognin 5)
- Lox (lysyl oxidase)
- Daxx (Fas death domain-associated protein)
- Jak2 (Janus kinase 2)
- Fosl1 (fos-like antigen 1)
- Pik3ca (phosphatidylinositol-4,5-bisphosphate 3-kinase catalytic subunit alpha)
- Rac1 (Rac family small GTPase 1)
- Gstk1 (glutathione S-transferase kappa 1)
- Stat3 (signal transducer and activator of transcription 3)
- Smc2 (structural maintenance of chromosomes 2)
- Tgfb1 (transforming growth factor, beta 1)
- Pfas (phosphoribosylformylglycinamidine synthase (FGAR amidotransferase))
- Vegfc (vascular endothelial growth factor C)
- Srsf5 (serine and arginine-rich splicing factor 5)
- Stat4 (signal transducer and activator of transcription 4)
- Hmgb1 (high mobility group box 1)
- Slc67a1 (solute carrier family 67 member 1)
- Tet2 (tet methylcytosine dioxygenase 2)
- Nos2 (nitric oxide synthase 2, inducible)
- Mgmt (O-6-methylguanine-DNA methyltransferase)
- Ctnnb1 (catenin beta 1)
- Fech (ferrochelatase)
- Gata1 (GATA binding protein 1)
- Csf1r (colony stimulating factor 1 receptor)
- Srsf4 (serine and arginine-rich splicing factor 4)
- Srsf6 (serine and arginine-rich splicing factor 6)
- Eef2 (eukaryotic translation elongation factor 2)
- Anxa7 (annexin A7)
- Abhd5 (abhydrolase domain containing 5)
- Apc (APC, WNT signaling pathway regulator)
- Stat5a (signal transducer and activator of transcription 5A)
- Fosl2 (fos-like antigen 2)
- Bax (BCL2-associated X protein)
- Mir155 (microRNA 155)
- Bcl2 (B cell leukemia/lymphoma 2)
- Chd4 (chromodomain helicase DNA binding protein 4)
- Stat1 (signal transducer and activator of transcription 1)
- Pik3r3 (phosphoinositide-3-kinase regulatory subunit 3)
- Gsto1 (glutathione S-transferase omega 1)
- Kdm6a (lysine (K)-specific demethylase 6A)
